catalase complex (GO:0062151)
Homo sapiens, miEAA, GO Annotations indirect mature

microRNAs (4):
- hsa-miR-30b-5p
- hsa-miR-30a-5p
- hsa-miR-155-5p
- hsa-miR-181b-5p
